severe combined immunodeficiency 124
Xenopus laevis, Alliance of Genome Resources disease annotations

A severe combined immunodeficiency that is characterized by the onset of recurrent infections in infancy or early childhood and that has material basis in homozygous or compound heterozygous mutation in the NHEJ1 gene on chromosome 2q35.

Identifier: DOID:0061090
Synonyms: CERNUNNOS-XLF DEFICIENCY; IMD124; Immunodeficiency 124; NHEJ1 Syndrome; SCID, Autosomal Recessive, T Cell-Negative, B Cell-Negative, NK Cell-Positive, with Microcephaly, Growth Retardation, and Sensitivity to Ionizing Radiation; Severe Combined Immunodeficiency with Microcephaly, Growth Retardation, and Sensitivity to Ionizing Radiation
Parent terms: is a autosomal recessive disease; is a microcephaly; is a severe combined immunodeficiency; is a Growth Disorders
Evidence codes: IEA electronic annotation

Associated genes (1):
- nhej1.S (non-homologous end joining factor 1 S homeolog): implicated via orthology, IEA based on NHEJ1 (Hsa)
